Organism: Homo sapiens
Source: ChEA3 tissue library, lung
Content: genes co-expressed with the factor in samples of this tissue

Co-expressed genes (300):
KAT2A, FAM156A, FAM156B, TBXT, RP11-5A19.5, LCN1, RP11-599B13.9, TAFA5, TARBP1, C3orf49, ECEL1, GIGYF1, PILRB, NPEPL1, CD55, RGL3, ZNF692, SH2B1, ENGASE, TAF1C, NSMF, PAN2, MAPK8IP3, KIFC2, LENG8,
EME2, LCN1P2, MST1P2, MATCAP1, NMNAT1P3, LCN1P1, LMNTD2, SH3GLB2, MICALL2, SRRM2, ZMIZ2, AHSA2P, MAN2C1, FHOD1, TUBGCP6, CDK5RAP3, ULK1, CLK2, GOLGA2P7, HEXD, NRBP2, PRSS56, NOL3, PNPLA7, OBSCN,
ESM1, CTD-2311M21.2, CPT1B, NECAB3, CRIPAK, PCED1A, SGSM2, FAM193B, TMEM94, MLPH, TSC2, KMT2B, NPIPA1, CTC-327F10.1, TBC1D3L, GOLGA8B, NSUN5P1, MLLT6, GDA, KIFC3, NPHP4, PKD1P1, NOXA1, MZF1, SBNO2,
CCNL2, CNTROB, DGKD, GAK, WASH3P, GRIPAP1, MAGEB2, PABPC1L, MROH1, P3H2, AKAP17A, RAB17, CPSF7, MAFK, MBD6, EPHX1, PGGHG, STAG3L5P, ADGRD1, MAGEA1, TENT4A, RP11-1212A22.4, CAMSAP3, NRN1, QPCT,
INO80E, LAMA5, RP11-2C24.9, ANO9, ANAPC2, PPP1R13B, ZBTB7B, RP13-104F24.1, ANO8, OBSL1, ITPR3, SLC22A31, WASH2P, RP11-206L10.2, PPARGC1A, RNF44, MPZ, DOC2B, HDAC7, CDK10, PLXNB1, TNK2, CNOT12, CUL9, RUSF1,
BICDL2, PHKA2, CRAMP1, DRC4, SPOCK1, ESYT2, OLFM1, CYTH2, JMJD7-PLA2G4B, CH507-42P11.8, CPS1, MTCH1, WASH7P, MYO15B, ACIN1, PPP1R26, SLC15A5, ALS2CL, ARHGEF2, AC138969.4, RHPN1, IZUMO4, SACK1E, ELMO3, ABCA7,
CDK18, OLFML2A, CREBZF, EDC4, SLC25A29, HSPE1P3, ANKS6, PLEKHH3, EXOC3, FCSK, ESRP2, TBC1D9B, CTBP1, ARHGEF16, SNRNP70, DLG3, EPS8L2, ZNF316, GABBR1, CICP14, RNF207, RP11-486B10.4, CCDC57, NUMA1, SLC26A1,
SF1, SFSWAP, SUGP2, AP1G2, TMEM144, TMEM63B, GOLGA8A, FLYWCH1, MEGF6, TMEM132E, MAP3K6, TPCN1, ATXN2L, FAAH, PCGF3, ASS1, KDM5C, SLC7A2, FSTL4, SUN1, AGAP3, CHKB, HIP1R, WDR6, ENTPD6,
CNKSR1, MC1R, MTA1, EML3, FUS, RP11-231C14.4, INPPL1, NEIL1, AGAP6, ZNF514, ULK3, ACADVL, CEP170B, GOLGA2P10, PKLR, CHKA, SPACA4, GABRE, PPP6R2, THBS3, IDUA, ENOSF1, RANBP10, MKNK2, MIB2,
IFT140, VEGFA, ERRFI1, RXRB, ASXL1, ACVR1C, SLC16A8, INTS1, KRABD3, SCNN1D, MRPS2, CLASRP, RAB11FIP3, NPIPB3, VARS2, CDC42BPG, EVPL, OSBPL7, YJEFN3, ZNF862, DOT1L, AC096582.9, AKAP1, TMEM198B, SLC25A27,
ACAP3, HDAC10, C5orf46, STK36, ECHDC2, USP40, EVPLL, MYO5C, SIN3B, NPIPB5, STAT6, CSNK1D, MAMDC4, ZNF783, DDX39B, ZDHHC11, SEC16A, FBRS, DNER, PBX2, PLD2, MLLT1, WASH5P, FHDC1, ZNF444,
PCSK1, SLC6A7, FBXW4, HECTD4, LMTK3, B4GALNT3, OGT, RP4-816N1.8, ARHGEF11, CHD3, SLC29A2, SYMPK, CLCN7, D2HGDH, PRKAA2, CHAD, MYO18A, DNAJB2, RGL2, BAG6, SS18L1, RTEL1-TNFRSF6B, OSMR, DPP10, GLCE

Transcription factor: HSF4 (heat shock transcription factor 4)
